Organism: Homo sapiens
Source: GTRD 20.06 (part 3 of 8)
Method: at least one ChIP-seq meta-cluster of the factor in the promoter, -1000 to +100 bp from the transcription start site

Bound genes, continued:
HOXD13, ERP29, RAB5B, DDX31, DMTN, ENSG00000280122, ENSG00000248503, ENSG00000267120, FABP1, ORAI1, H2BC26, NR3C1, WDR48, ADSS1, SNORD84, TMEM242, ENSG00000281741, KLF6, DDB1, CMPK1, AMBRA1, AC010205.1, MIA2, CCNDBP1, MED18,
SMCO3, ZNF749, ENSG00000221990, CYP1B1, CD58, AC243571.2, ZNF594, AL080276.2, ENSG00000262302, ENSG00000279694, SIAH2, MEX3A, GAB1, ATOH1, SNORD60, MIR3667HG, KDM6B, SPINK9, ZFP91P1, MIR132, WDR7, SNTB2, MANBAL, ENSG00000204060, ENSG00000243501,
OR10N1P, NME9, TAF4, GH2, GLIPR2, EIF4A1, ENSG00000270316, TSC22D1, ENSG00000255552, DSEL, ENSG00000149557, KNCN, ENSG00000214264, MPP3, CORO1B, ENSG00000267475, TIMCC, HSF4, APOOL, FZD1, YAP1, HESX1, NFE2L1, PKMP3, ENSG00000224322,
TMEM50B, LCA5, ANTXR1, TTYH3, SCAI, ARPC4, AC027031.2, SRCAP, AL391069.3, NHLRC1, SSR3, XXYLT1-AS2, ZNF778, SRSF3, ZNF432, DCAF7, ADGRB2, LIN7C, SLC45A4, MIR5700, DIPK2A, TMEM201, CCL4, ICAM5, PFN1,
TMEM198, SPACA6, ENSG00000251325, EFR3A, HDC, HAGH, ALG11, CEROX1, FTCD, MIR590, DGKH, IL23A, CS, ENSG00000237517, YIF1A, SP3, MIR33B, TFB1M, PDCD10, SEMA4F, GTF2H2C, ENSG00000216519, CSNK2B, MIR7155, RNU4-21P,
CBFA2T2, ENSG00000250914, PTENP1-AS, PKDCC, GRIP2, SRP72, RPL21P40, LINC01134, MIR3649, ZSCAN5A, AC104564.5, AL078587.1, TRNT1, ENSG00000281760, NCBP1, ANAPC13, USP27X, AC009163.4, ENSG00000231208, AC007220.1, WARS2, NFKBID, EIF2S2, GCDH, ENSG00000275395,
AC008592.2, TIMM13, VPS33B-DT, ENSG00000272438, ABHD6, ENSG00000270149, ENSG00000232963, BICRA-AS2, PAIP2, ENSG00000231808, AFG3L1P, MALSU1, GRSF1, AC007663.3, PIM1, CTNNA2, CCDC43, ZMYM6, ZFP69, GRHPR, TM7SF3, ENSG00000233352, SULT1D1P, AC106738.1, GIMAP1-GIMAP5,
MUC5B, CLASP2, UBB, ENSG00000276089, COX5A, CFAP418, PEX19, ENSG00000235997, FAM168A, KLHDC8B, NUP58, AC009262.1, CFAP68, LINC02236, PKIG, TMEM167B-DT, CREG1, SLC40A1, MED30, PDE6D, ANKRD36C, SNHG8, AC022511.1, DTYMK, CD200,
ENOPH1, ENSG00000279791, SPEN-AS1, MIR638, FBXL19-AS1, RPLP0P12, CEACAM1, INMT, ZNF213, ENSG00000230249, NXPE1, SDAD1P1, NCALD, PTPRN2, LRIG3-DT, REPIN1, RAB26, PAN2, BDKRB2, LINC02404, ACTN2, ATG2B, DNAH11, TRBV23OR9-2, STARD13,
SLC12A2, SOX2-OT, FRK, KDM4C, SMARCAL1, ORMDL1, MOCOS, ILF3, PJA2, PLSCR2, AC073263.2, ENSG00000176222, AC021860.1, PLCL1, CRYBB2P1, ENSG00000228903, ENSG00000228750, ISYNA1, MFF-DT, ENSG00000269095, MCFD2, GTPBP6, ZNF232, ENSG00000234281, PBK,
ENSG00000278388, TOR4A, TMEM229A, RDM1P5, MBL1P, CFAP43, DUSP5, AC073842.1, ENSG00000272502, DLG5, LIPT2, ATRX, NRIP3-DT, ENSG00000233403, ENSG00000259595, LOC100287290, EMC7, PAGR1, PCYT2, RNF145, SEC14L4, RPLP0, PTPRD, HASPIN, ENSG00000267581,
MTFR1L, ENSG00000283382, METTL6, IFNGR1, ENSG00000279243, LCA5L, ANKRD34B, TMPRSS6, PLA2G6, ACO2, GPR35, SOX18, ZC3H8, BBLN, AMPD1, ENSG00000272057, ENSG00000203395, AP001267.4, PPP3CA, UPK1A, MAGI3, LOC107986448, WFS1, PRPF6, MIR185,
LRRC27, SZRD1, ZSWIM6, HJURP, EBAG9, SREBF1, ARHGEF39, ENSG00000275294, CDKN2B, PKD1L2, AC108868.2, TAC1, ZNF473, ENSG00000228816, ENDOV, CHN2, MMP23B, YIPF2, HOXB6, ENSG00000228572, ENSG00000272663, SNX7, MT-TH, SLC38A5, AC079313.2,
ILF3-DT, MIR298, SSR4P1, FZD7, STK38, CA14, AFF4, AC008731.1, ENSG00000259179, ZNF775, UQCC2, VPS37A, PAH, COL20A1, HOMER2, BEX5, MGLL, ADAMTS7, USP47, AP001178.1, LOC100419318, SNORD6, AC020659.2, KIF18A, ENSG00000260113,
CLSTN3, FEZ2, ENSG00000267642, SORD2P, HPCA, ENTREP3, TCEA1, DNAH12, C8orf34-AS1, GMPPA, MIR4536-1, ENSG00000227438, ENSG00000274864, LINC01758, RRN3P3, RNF169, LRIF1, EN1, ZNF461, NAA16, MSMP, MCAT, AC103591.3, DENND2B, PSMD12,
AL023881.1, MBTPS2, UBE2D3P3, ENSG00000270069, SNTG2-AS1, RNU6-563P, ENSG00000213172, HOXC12, EDEM2, ATP6V0CP3, SLC46A3, COQ8A, CLBA1, PCNX1, TASOR2, TAPBP, CREBL2, WIPF2, TRCG1P, PIGH, EXOSC5, TIMP1, ZNF316, DAXX, ENSG00000267952,
SP1, CLPP, AC004156.1, NIBAN3, AP005120.1, MRPS5, HAUS7, ABCC8, AC010319.3, ENSG00000267383, RAET1K, ELF3, SNX32, AL157888.1, SNRK, ENSG00000234800, NUP42, ENSG00000215154, TUBA1C, SPCS1, ALG9, ENSG00000237666, ENSG00000277957, ENSG00000227934, NMU,
ROCK1P1, YWHAH-AS1, MTMR11, ZNF618, PTGES2, GYG1, LINC00706, ALG3, ENSG00000230091, HEATR4, SAMD3, SGSM1, IRF1, SVIL, SIRT6, ENSG00000273025, LRRC58, NEU4, RBM4B, BACH2, GDAP1, UBAC2-AS1, ZNF546, TBC1D2, GARIN5A,
MTREX, RWDD3-DT, ENSG00000264458, QNG1, OR7E14P, LINC02608, ABHD14B, AC012501.2, PPP3CC, SLC35A1, GAK, GEM, CELF2, ROR1, GPATCH2L, ENSG00000226048, HDIP1, ALG1, CLINT1, PIM2, AC114489.1, ENSG00000264057, NAGA, NAMPT, ENSG00000258941,
PIK3R4, NOSTRIN, SCRN3, SULT2B1, AC022364.1, SSRP1, AKAP13, LOC100288208, ENSG00000140650, AC010201.2, PLAA, ENSG00000259022, LINC02361, ENSG00000256248, ZC3H14, FCHSD2, ENSG00000224256, MYH10, SEM1, ENSG00000241990, USP3, UPRT, DYNLT4, FKBPL, MEIG1,
APEX2, CXCL3, RUSC1, ENSG00000258592, ADPRHL1, DSN1, GTF3C4, AC103702.1, BRDT, ZDHHC19, ENSG00000259826, PCNX3, SMARCD1, MIR9-3HG, PPP1R12C, LRRN2, SOD1, MISO1, H2BC14, PRLH, MTND4P24, VNN2, PROM1, BOLA3-DT, FABP5P5,
AL049796.1, CUTA, ENSG00000214433, SGMS2, WWC3, NEDD4, HTRA2, WNT10A, ENSG00000277563, MDFIC, HERPUD1, RAN, ENSG00000259943, PNPLA8, MAPKAPK2, CA10, LNPEP, AL731533.1, FKBP2, LATS2, ERH, E2F6, LOC105375743, USP48, RABGAP1L-DT,
ZNF805, WDR3, ENSG00000203363, CCNC, LOC124900430, RPS12, NIN, CNOT8, PITPNA-AS1, ENSG00000255508, SAP30L, ACOX1, COQ7, TBC1D4, KRT8, CPSF4, FOXN4, SMURF2, ENSG00000237705, PHACTR1, ABTB2, CLNS1A, ENSG00000280311, GOLGA7B-DT, AC137590.2,
PRRC2A, GMEB2, ENSG00000282840, SRI, EPHB2, RALGPS1, RDH13, TPST2, ACO1, CDIP1, MIR152, CHTF8, ENSG00000260848, TALDO1, DNASE1L1, TRMT2B, SPOCD1, RPRD2, AP2S1, AC022098.2, SHISAL2A, NAT9, C15orf40, HES5, ENSG00000227487,
JUP, C16orf46, FREM1, LOC124900637, MIR3659, RADIL, CDC50B, ECM1, LNC-LBCS, DYNLL1, CDK17, LKAAEAR1, LIN7B, KIAA0825, ANKH, TTLL1, LYSET, ERG, TGFBI, CSF1R, DHRS4-AS1, KDM5C, TACC2, ENSG00000237298, SAT1-DT,
RNU6-1013P, COL13A1, MIR548AQ, ANKRD29, LINC00877, PRSS35, SAPCD2, GSTP1, CUL5, METTL16, PRKAG3, LOC105371899, ARL14, ZNF75D, ENSG00000229291, ZBTB17, FUT2, EOLA1, EIPR1, LYPLAL1, VAPB, ENSG00000250891, FBH1, ENSG00000230647, KBTBD3,
ATOSA, DRAM2, ALG5, RNF121, AC002128.2, ABALON, PDE5A, IL15RA, OGFR, CNTNAP3B, ZFP30, CNTD1, ENSG00000235363, GPX4, EGILA, LRRC51, CXXC1, MYNN, PAFAH1B3, ZNF148, RPS17, ZNF160, KDM2B, NIFK, SFXN1,
SAMD7, USP43, RNF128, ENSG00000244573, ENSG00000228791, STX6, AL022724.2, PGAM1, PSMD7, HHAT, E2F7, ZFYVE19, LHB, SVOPL, EGFL7, DYNLL2-DT, TBX21, DNAH8, CYCSP52, ENSG00000267228, KAT5, TMEM164, EEF1A1P36, FOXA2, CDON,
DDX17, ZNF100, WBP2NL, PIK3IP1, ENSG00000223436, ERLEC1, TAFAZZIN, ENSG00000235645, TMX3, THAP1, AC104777.1, PRKG1, ERG28, CLPTM1, PDCD4, GET3, FXR2, AL513320.1, AC027682.6, HOXD4, PLOD3, FALEC, PRR19, STXBP4, DFFB,
TNFRSF19, TMEM14B-DT, AC007250.1, EDA, CCDC63, METTL23, GFOD3P, LRRC8D, MCM3, PRKD1, CCDC183-AS1, RNU6-398P, TMEM232, ENSG00000249307, MYC, ZBBX, LARGE1, PCGF2, IVD, SLC7A1, MIR3936HG, TUBA4A, AC015819.2, SMARCAD1, AC254629.1,
AC097478.2, PEBP4, EXO1, IMPG2, ENSG00000272554, RNMT, RUBCNL, BBC3, NUTF2, FAABTP, ENSG00000206549, ANKFY1, CEMIP2, ENSG00000239911, MIR145, WDR20, IL5RA, AC073389.1, SPRY3, DNA2, LINC01426, UFSP1, ENSG00000225329, MIR4727, CARS2,
ELAC2, KDM4F, BAIAP2, SIRT4, PLSCR4, ENSG00000224888, LINC01359, UBA2, PPP1R14B, GOLGA8B, MRPS31, HIKESHI, RNU6-708P, CLK2, PCCA, PCGF3-AS1, AC104985.1, NABP2, SH3BGRL3, ZBTB46, AC026803.2, NEMF, CNTLN, STIM2-AS1, DSP,
PTGES, ENSG00000227709, CTSG, ELFN1-AS1, FOXF1, NCLN, PANK1-AS1, ENSG00000259235, COL9A3, ENSG00000224043, TARS1, TMEM145, MT4, ENSG00000163602, TRAPPC9, STMN3, KDM3A, PDCL, ADRA2A, RN7SL757P, H2BC3, DUSP12, HNRNPD, AC004522.3, STUM,
AC092810.3, LOC124904039, PDZD8, SLC25A3, ASAH2B, EPHA5, NDUFB1, ENSG00000262633, C6orf136, PSKH2, ACY1, FCAMR, AC018521.2, C3orf38, CEBPG, ENSG00000271002, SNX9-AS1, MPHOSPH9, PRKG2-AS1, ALG1L9P, LOC124904478, ENSG00000280331, GOT1, FBXO34-AS1, GPR162,
ACTR1A, ENSG00000279965, ANKHD1-EIF4EBP3, AC010271.2, MAN2C1, SLC36A1, FST, PRAC2, CFAP70, REL-DT, ATXN7, PDLIM1, SCYL2, BOK, GEMIN4, FBXO11, ZFP14, ZNF682, FAM53A, GAL3ST1, RRP15, ENSG00000205534, S100PBP, USP4, MRS2,
UBXN4, ENSG00000228274, AC022007.1, RAPGEF6, GSE1, ZSCAN21, EVA1A, ENSG00000234961, MIR4999, PARP8, TTC14, ENSG00000269321, POU2F3, RPS4XP8, SLC22A31, AC015802.4, DYRK3-AS1, TRAV35, AC069213.1, RLF, RPL7L1P8, IMP4, PARD3B, ACLY, TMCC1,
SAMD10, TVP23C-CDRT4, SND1, SUCO, MAP3K11, RTL6, ZNF484, CTNNBIP1, MIR5189, ENSG00000218173, KCNH2, PREX1, FBXO5, RABAC1, MBD1, PRR12, CARMIL3, RNVU1-26, TMEM131L, E2F3, SMAD1, PIGT, CAMTA2, EBF4, AC026471.1,
SLC41A3-AS1, RBCK1, AC011450.1, VPS50, DIP2C-AS1, MRAS, ZNF451, TEAD3, SHC3, ATXN2, LINC01864, TSHZ2, AC092119.2, MEST, RBP7, ENSG00000279354, SHB, LGR6, MIOS, FAM120C, ENSG00000234457, PUM2, AC123768.2, SNRPF-DT, MYO1D-DT,
CARMIL2, MIR3160-2, TRMT112P8, BAG5, PAPOLA, BRI3, CREB1, TMSB4XP4, IGLVV-66, BRMS1L, RNY3P16, RGS5, LCLAT1, INVS, TMEM209, ARF1, KCNN3, ENSG00000282682, SNORA16B, SCARB1, AC127024.4, ENSG00000260131, ENSG00000227215, LOC105376805, WASF1,
ZDHHC16, ENSG00000257252, WDR90, ENSG00000214832, AL365436.2, SPAG16, RRM2B, MIR1226, OOSP1P1, TREX1, CDH13-AS2, THBS4, LOC124905349, ENSG00000256030, 5S_rRNA, DHRS3, FOXD3-AS1, TRIP13, ATP10D, GSDMA, TEPSIN, INCENP, PIK3CD-AS2, SLC4A2, ZNF165,
ZNF333, ENSG00000274915, TENT4B, ENSG00000254286, ENSG00000139323, TET2, SNORA17A, LOC105370024, LDHC, ENSG00000253865, SMCHD1, RPS6KA4, ENSG00000274819, XKR4-AS1, RANGRF, AC242426.3, HNRNPK, MOCS1, LOC101926907, ENSG00000241991, SIMC1, NIFK-AS1, WNT7B, ST6GALNAC4, PSMD2,
ENSG00000271938, LZTFL1, HLTF, UGT1A6, LINC01010, CKMT2-AS1, AACS, ATP6V1G2-DDX39B, CEP55, AP006748.1, ATP6V1E2, ENSG00000260475, ZW10, SCAMP5, LOC100420647, ENSG00000180071, PPP1R8, HSPB9, TMEM184B, NDUFC1, SLC35F3, WIZ, CPQ, MED1, ENSG00000257951,
ENSG00000265818, RAB11B-AS1, ENSG00000279021, MT-TF, ENSG00000279963, KDM2A, EML6, TDP2, HM13, KLHL20, TRG-AS1, MSL2, WIPI1, COX16, RECK, HID1, AC025754.1, ST13, SERHL, PUSL1, POLQ, HS3ST1, RANBP3, LOC124902923, CKB,
KDSR-DT, AC104435.2, CFAP119, PALM, SNRNP70, PTGER2, SUZ12, ZNF786, CITED1, ARMC6, MIR3661, ATF6, PRUNE1, PKP4-AS1, AP001172.2, RPL35P9, GFOD2, DRICH1, CDC42EP2, RIC8A, P4HA1, PBRM1, ANKRD49, NSUN6, MAEL,
FKTN, ENSG00000233975, GNPNAT1, FZD9, ENSG00000271714, ENSG00000225746, KCNJ16, EEPD1, KLF11, TXNDC15, DBNDD1, MIGA2, CLDN14, LEPROTL1, NKIRAS1, RETREG1, RAD9A, ENSG00000257303, ENSG00000283411, C5orf24, BLM, XRN1, HBQ1, C9orf72, LONRF3,
PITPNM2, SYT10, INTS13, PRKCH-AS1, NAV1, AC026954.3, GTPBP4, ENSG00000225446, MAPK4, HNF4A, NR2C2, PREPL, HIPK1-AS1, ENSG00000279691, NUTM1, ZBTB40, NAV2, AC011498.3, OTUD7B, MED23, AC004160.1, LINC01550, SRPRB, ENSG00000227799, PABIR2,
CCDC102A, NUDT9, LRP8, GEMIN6, SRP68, AC022706.1, SIVA1, CCDC148-AS1, CDHR5, WWTR1, CHST4, AL139424.1, RNF223, SOWAHA, SMPDL3A, SRC, LOC124900193, C12orf60, KRTAP2-3, DDIT4-AS1, DNAJB5, GPR4, RBM25, BTBD10, TRIM38,
SELENON, AC098934.4, ALOXE3, ENC1, PLCXD1, ANAPC5, FBLN2, SLC9A7, AC231533.1, ENSG00000234821, POLR2F, ENSG00000263963, CIAO1, C19orf48P, ENSG00000273908, DSC2, AC090260.1, ANKRD46, RPL21P42, GPR37L1, AC090360.1, ATG9A, ZNF486, RNU6-947P, AC005100.1,
RASSF10, AP001922.6, ENSG00000233529, FDXR, AC091180.3, ENSG00000225259, ENSG00000260622, ENSG00000244061, MIR5087, SCPEP1, CSAD, ADAMTS9, AC007638.1, RPS15, MPST, ULBP1, GAS2, TMEM131, TBC1D31, ENSG00000243024, GRIN3B, JDP2, SERTAD1, CENPB, ZBED5-AS1,
ENSG00000280265, APP-DT, ENSG00000258754, DCLRE1B, ENSG00000274235, REN, PRRT1B, STXBP2, ENSG00000238166, DLL3, SLC17A5, PDZRN3, RAC2, MIR3681HG, SLC30A10, VMA22, FMO11P, YTHDC2, CYP2C18, KIRREL2, ENSG00000255014, CACTIN, BBOX1, C1orf185, SEL1L3,
MIR4505, HTR1A, YKT6, ENSG00000244300, ENSG00000125695, KCNK13, ACTG1P25, ZNF774, LRRC47, RPS27, SLFN5, AC104135.1, ENSG00000259130, ENSG00000280357, SNX25P1, AF111167.1, BCO1, EBF1, SOCS7, MPV17L2, ALPP, MIR425, ESPNL, ISM1, ZNF239,
ENSG00000254182, HCG18, SLC1A4, SLC43A2, LINC01101, LOC105372441, NBPF25P, SPIDR, DSE, RPS18, RPL23AP18, ENSG00000258539, BOLA3, FXR1, TCF7L2, TRIM7, ENSG00000260219, ENSG00000269145, PNPLA4, CLYBL, SLC8A2, AC009570.1, BRAT1, TMEM120A, ENSG00000260007,
RHOT1, TTC6, PIGBOS1, SH3RF2, BARX2, GAS6, LINC02410, ENSG00000261130, DLG1-AS1, ABHD3, EML2, Z97198.1, ZNF230-DT, C1QA, LOC100131041, DNER, ATP6AP1, RHOBTB1, PEF1, GLCCI1, USP8, DUSP15, DNAJB5-DT, MIR5708, ENSG00000177337,
TMEM17, TRAV3, WDR83OS, LINC01518, TMEM38B, AP005137.2, MSANTD1, TMEM184A, WDR5B-DT, AC073288.1, LINC02985, AGGF1, UBE2J1, PTBP2, DAPK1, PTX3, MLEC, LINC02882, AL158151.3, GDF11, MID2, ANKHD1, CFAP410, R3HCC1, SUMO3,
AC004053.1, ACADVL, PDIA2, AC010735.2, RAB2B, LINC01194, DCSTAMP, AMOTL1, XKR6, ZNF317, CCHCR1, NPFFR2, HDHD2, GSS, AC026691.1, RPA2, MYOM3, ZNF292, ENSG00000270954, ENSG00000181222, TLL2, ENSG00000237663, ITLN2, AC023509.3, DSTYK,
AL844908.2, GPR173, ENSG00000259474, RSL24D1, METRNL, ENSG00000258915, TTC16, AL035420.3, GARRE1, AC245052.1, LAMP3, ENSG00000258457, TRPC3, AC022509.4, SPPL2B, MTND5P24, TENT5C, MOK, TAF10, SF3A3, ALG8, SLC7A5P1, ENSG00000272931, MARCHF6-DT, MON2-AS1,
IL4R, CDC14B, PTCD3, EFEMP2, MTURN, ENSG00000261514, TATDN1, JAM3, LOC105369885, MIR1302-3, CDC42EP4, KIAA1191, HAT1, AC008764.3, PGAM2, NDST4, FADS2, AP1AR, STX4, AC011462.3, ENSG00000233327, ZNF84-DT, ZNF429, SARS2, TEX26-AS2,
ZNF654, TBCCD1, DHODH, PRODH2, RASSF4, ORC3, ENSG00000272205, MACC1, SIRT5, LGI2, CPNE6, CPSF1, DIRC3, PLEKHJ1, MLLT1, CASTOR2, TBCEL, COL27A1, HOXC13-AS, ENSG00000267335, ENSG00000226912, PATL1, CYP2AB1P, ENSG00000263312, KASH5,
INSRR, FAM168B, ENSG00000267518, AC009126.1, ADAMTSL4-AS2, MMADHC, GALNT12, ENSG00000280325, MYD88, AC004470.1, JMJD7, LY9, TMEM214, GTPBP8, IMMP2L, SNRPA1, GNAI2, PYCR3, MED17, TRAF6, HNRNPH2, LOC124900638, DNAJC5, MAP3K2, GOLGA3,
METTL1, RPS20, ENSG00000224808, C11orf58, ENSG00000188002, ENSG00000197182, GATA4, OAT, CAMKK2, UBA1, SNORA7A, ENSG00000244649, LRP3, VIRMA, TRAF3IP3, LINC02583, LSR, C17orf100, PXDN, ENSG00000272459, NPR1, NFRKB, BCAT2, ADORA2A, ANKHD1-DT,
FCGRT, ARSJ, LIMK1, LINC01629, AL049780.2, COX14, ZNF107, FARSA-AS1, GRID2, MRPL45, SGO1, ENSG00000238164, DEPDC5, ENSG00000272645, UBE2T, JUN, RAD54L, ASGR2, LARP4B, DOCK11, ENSG00000283590, ENSG00000279161, GLRX, ANXA5, AL138767.1,
LINC01252, USPL1, PRDM6-AS1, ZNF562, AC087392.5, LARS1, MKNK1-AS1, LOC105372295, FIG4, MAF1, PNLIPRP1, OTOA, GNPTAB, BRIP1, HOXA13, MSL3, PON2, NKRF, HNRNPA1, DENND5B-AS1, OLFM2, TTLL13, TLCD1, ATP6V1B2, ENSG00000228014,
SPTBN1, AL356414.1, PTPRZ1, MT1X, AC024651.2, CDK10, FOXJ1, PTPRU, IFT38, AL162386.2, HNF1B, CPNE5, TPR, CPT1C, RSAD2, ILKAP, ITGB7, ENSG00000237021, ENSG00000272853, DRD3, ENSG00000281010, TRAM1L1, LNX2, AC099684.3, AL034428.1,
NUP35, TNFRSF1B, TNFSF13, ATPAF2, PTPN2, CALHM5, TRMT61B, RNH1, AC025437.4, ZFYVE27, ANXA3, ENSG00000279063, POLR2H, ENSG00000246560, TSC22D4, DNAH3, ENSG00000233270, DYNLT2B, MRE11, ENSG00000231292, PLK1, AC007601.2, GABARAPL2, M6PR, APBA2,
MAP3K9-DT, GXYLT1, CD27-AS1, RBM28, LOC124905134, NHSL1, C19orf53, ARRDC2, RNU2-12P, CTSA, ENSG00000254010, PAX9, SLC44A2, HLA-H, LOC105374428, ENSG00000276528, ERAP2, ZNF521, ENSG00000231926, PCLO, SLC30A1, RNU5A-8P, WDR81, TAF12, ENSG00000265888,
DPYSL4, AC009163.7, NMRK1, NPIPB2, IRF2-DT, AC011495.3, EMC2, MIR3131, TOR3A, LOC124903667, ARL3, DGKE, LINC01990, ID4, THSD7B, C19orf25, FMN2, RNF214, CAMTA1, KLHL26, RNU7-71P, ADIRF, UBE3A, ATP5MJ, HELZ,
MRTFB, PNPLA6, AVIL, FAM8A1, LOC105369147, CXCR4, ATRAID, SLC34A3, CLUHP3, MAPK6-DT, YTHDF2, LOC100419046, TMX4, MECOM, FAM180B, MYO9B, NFIX, PLBD1, MUC13, PRKD3-DT, ZNF652-AS1, USP30, FBXO17, PRR3, NXN,
POLD2, AP005264.1, ENSG00000259251, EPHB4, ZNF214, AL109811.4, NOL10, ENSG00000279520, PSAT1, EVA1A-AS, GCC1, MKX, PCYT1A, SNORA16A, LINC00216, SCARNA16, ALDH3B2, CBX7, TMED4, SCAF4, ALDH6A1, HAL, SRPX, MIR548AP, EEF1GP3,
ENSG00000251670, ZNF490, SHMT1, LYRM2, TNNT2, OSTN, PARD6B, NECTIN1, ENSG00000263787, YTHDC1, ARMH3, ENSG00000273049, SYCP2, LINC00642, EIF4EBP3, MT-ND4, UBXN10-AS1, ENSG00000266904, CC2D2A, HEXIM2-AS2, SYS1-DBNDD2, BTAF1, SLA2, AL513185.1, USP2-AS1,
MIR4519, ZNF670, BAIAP2L2, WDR11, ZNF697, AC025766.1, REEP2, ENSG00000184414, OVOL1, AC005332.1, UBE4B, MINDY2, NR2C2AP, IL3RA, MYO1D, PUDP, AC004870.2, SRXN1, TROAP, DIS3L2, ENSG00000271220, AC009630.2, BMP1, DNAJC14, CHKB-DT,
AL122125.1, CBX8, ENSG00000250222, DOLK, RBBP8NL, ENSG00000268133, EXOC6, ZNF747-DT, SH3BP5, FARSB, ERICH1, SPTB, MIR6129, RNF150, UGP2, AC016383.1, IFT43, ENSG00000236643, MRPS30-DT, CLIC4, RNU6-1300P, SGCE, CALR, ASTL, NCK1,
AC020978.4, LINC00513, LINC02747, AC012150.1, ANKRD11-AS2, NKTR, ENSG00000227702, CBX5, ADM5, TRAF3IP2, ENSG00000261242, AP000808.1, IGF2BP3, IPO9, ENSG00000277602, ENSG00000260782, ENSG00000261574, MAP2K3, KLHL22, AC026726.1, SMKR1, SLC66A2P1, ENSG00000251107, AP2A2, DHX36,
ENSG00000276784, ENSG00000279567, USF2, CNTN5, MSC-AS1, AP003419.3, WASF2, FTSJ3, RNU6-450P, F13A1, PLD2, GOLT1A, ALKAL2, FGD2, CFAP73, RTP5, DRC12, MIR4539, LINC00662, FAR2P2, NOL3, EIF2AK3-DT, AC100788.1, AC005519.1, ENSG00000249996,
DPF2, HOXA11, ENSG00000277922, ENSG00000242073, DNM3, ENSG00000231294, DUSP9, DHX29, MARVELD2, TPRXL, C12orf57, IGF2BP2-AS1, PLCXD3, UBE4A, ENSG00000234282, B9D1, RN7SL36P, AL121890.5, LAMB1, ENSG00000280177, ZNF410, LINC01779, PPDPF, FAM107B, RCOR1,
PGM5P2, FGF12, PBX2, HSPA2, POMZP3, AC087362.2, ELOVL2, GLA, TSR1, SPTLC2, AL162171.1, AC104187.1, ENSG00000272762, ENSG00000004866, FRG1BP, SIRPB2, ENSG00000267268, WWP2, LRFN4, ENSG00000230521, NCAPH2, ENSG00000238165, MTATP6P17, MIR4437, RGS12,
LINC02532, ATP6V1G2, IMP3, DNAJC12, HUWE1, PPIH, LOC390332, ENSG00000236816, ENSG00000256861, NT5E, SEC31A, VPS33A, GANC, RFX1, CWC15, HS1BP3, TLN1, MAP6D1, PIAS4, KCNJ2, STKLD1, ZNF350, PPP5D1P, ENSG00000271429, LPAR2,
AC106799.1, ZNF345, GIHCG, DCUN1D4, AC007100.1, CHLSN, ENSG00000226864, RPP30, RWDD2A, MIGA1, SNORA64, ADAMTSL2, GUSBP5, PDE1A, PRMT7, PEX12, DGKQ, EML2-AS1, SLC28A3-AS1, PSTK, AC010336.3, SAMD13, AL117332.1, SHCBP1, NUSAP1,
RPS24P12, NPTN, ENSG00000227227, SULT4A1, ERLIN1, GTPBP2, UGT1A3, SEC24A, SERP1, GOLGA8A, MYO5B, RBL2, ECSIT, MRPL32, ASF1A, AL592146.1, CRTAP, MPHOSPH10, ZNF280C, AL157937.1, ZNF445, KIF17, SUPV3L1, RANBP1, GTF2E1,
RPE, EFCAB10, POM121L2, ENSG00000228037, ARPC1B, TFCP2L1, NDUFA8, ENSG00000178882, FBXL4, PON1, NWD1, DARS1-AS1, ENSG00000249679, DENND4B, ENSG00000228289, ABCA3, PUM3, ENSG00000253894, ENSG00000151327, IGF2BP1, MX1, RAB30-DT, SYT7, CCDC51, EVA1C,
MRPS31P1, NKAPD1, LMTK1, GSN, SKIL, LRMDA, ENSG00000223398, OR4K2, CDC26, NRIP1, MIR1289-1, NLRC4, ZNF174, PPME1, NINJ2, ZNF652, LOC124900275, ABCF2, ILK, LOC105370792, AC243654.3, ENSG00000269172, DAPK2, KCNQ1, TOP6BL,
H1-9P, HEPH, ZNF549, PPM1G, CBR3-AS1, TMEM184C, RDH14, EOMES, SON, LINC00254, DPP7, KIF3C, RN7SKP179, SNRPF, STK32C, ZSCAN9, RAB15, RAB4A-AS1, AC092902.2, KGD4, MAPKBP1, HRC, GNB1, CDKN2D, AC040934.1,
FOSB, TNFRSF12A, AC008897.2, HEIH, CCNK, APH1A, PROSER1, GRB10, TSPAN14, ENSG00000273189, KCNK6, HINT3, TECPR1, FAP, ERVK3-1, HTR6, RPL18AP11, ENSG00000234636, LINC02722, FABP3, ANKRD35, PTGES3L, HACL2, DHX8, SPPL2C,
KDM4B, HPCAL1, ALAD, CALCP, AC022784.6, ENSG00000280232, AP3S2, CREB3L1, HECTD2, ENSG00000273724, ANXA7, TAFA5, ENSG00000250299, ZNF561-AS1, ENSG00000274709, TMEM170B, TTPAL, TMED10, ZC3H13, TCEAL4, ENSG00000258691, GIN1, ENSG00000255835, SNORD2, FHDC1,
NPL, TIMM10, MIR4710, COL12A1, TPH1, ZNF34, CRTC3-AS1, KANK3, IGSF11, UBE3C, TNS3, MIR6761, MARCHF3, MASTL, BLTP3A, ENSG00000133961, MIR4708, TRIM3, SELENOOLP, ZDHHC1, AFG3L2, FAM234A, MTHFD1L, ENSG00000267314, TRAF7,
FBL, TBX3, TMED1, PPP1R12B, ZFAND4, ENSG00000234571, EWSR1, PVALEF, SMS, GPRIN3, DZIP1L, RPS8, IFT27, RELL1, WWC2, DTNBP1, LINC03052, MIR4748, PLCG1-AS1, RECQL, ST8SIA6-AS1, METTL22, AC010976.1, DUOX1, ENSG00000226853,
ARHGEF18, RPS23P5, MGAT3, CAMK2G, CIAO2B, HJV, HTT-AS, LONRF1, ST3GAL5, PI4K2B, MREG, FLOT1, ENSG00000250602, HDAC9, RGR, AC134043.2, COPS8, HBEGF, SPSB4, LNX1, ESAM-AS1, AMER1, RASAL2-AS1, CPS1, AC068389.3,
AC019254.1, KLHL35, ENSG00000253799, MTHFD2P7, SFT2D2, AL022318.1, ENSG00000256206, SAAL1, POPDC3, BHLHE40-AS1, VPS53, NISCH, SUPT5H, GGH, MTPN, PITRM1, DYNC1H1, EIF1AY, TOR1A, IL18, CA12, CAMKMT, VEPH1, ZNF717, ST3GAL4,
KAT2B, KLHL4, LINC01703, FMR1, ZSCAN23, RCBTB2, RRP9, ENSG00000213488, FIRRM, ENSG00000225442, PSMB5, IDH1, PPP2R3C, RPL3P8, ENSG00000231567, TERF2, ZNF70, KCTD16, DNMT3B, NEU1, CD68, ASCC3, SEZ6L, ZNRD2, Z93930.2,
JCADP1, OVGP1, ULBP2, CDKL4, EIF2AK4, SCML2, LOC105369728, ENSG00000233797, PNLIPRP2, AC091153.2, RILPL1, AC011731.1, CACNA2D4, AC073487.1, TFB2M, IGSF8, KCTD14, UBE2D2, ASB1, ENSG00000278952, GSG1, LAX1, UNC5C, MARVELD1, GPM6B,
AL355803.1, FAM161B, DUSP11, SLC25A12, C11orf98, RENBP, MAMSTR, PKD1, PKN2, BRD10, SNORD43, RAB11FIP4, MSANTD2-AS1, RNU7-200P, ENSG00000223831, ENSG00000271849, UGDH, AP001972.4, CELF5, TKTL1, MVB12B, AFF1, ITIH3, ARL1, UTS2B,
C3, CCDC9, PIH1D2, AC025259.1, RNA5SP108, WDR44, CDK4, CCDC86, LNCOC1, LOC105377543, KAZALD1, USP40, USP34, HSPA4, ZBTB42, TRAM2, LINC00339, EPHA4, RNF19B, TRIM55, UBAP1, SMNDC1, MED4, SAMD15, AP1M2,
ENSG00000255432, ZNF23, ARHGAP20, RAB21, ENOX1, ASPHD1, OSCAR, COLGALT2, C17orf75, NR1D2, SLC23A1, ENSG00000278400, AC068418.1, SARDH, AFAP1L2, PLCG1, MIR548AW, ENSG00000196826, STPG2, ENSG00000224086, ANKRD27, KCNH8, ANKRD62, ABHD14A, RN7SKP134,
BRD2, SEZ6L2, CDX2, AKR1C3, GARNL3, PPTC7, SLX4, SLC38A12, TMEM263, SCAND3P1, ADGRF4, CANX, UBE2V2, SLC68A1, INTU, MCTS1, ENSG00000257839, UBR5, LINC02733, MISP3, NUP155, ENSG00000278513, AC004803.1, MPC2, AMN,
IKZF5, CPA6, LAMA3, SPOPL, OGT, MORF4L2, CCNT1, SIGMAR1, TUBB4B, LINC00589, RNU5B-1, RPSAP63, LRRC4C, PCDH18, DDX25, ARMC7, AGPS-DT, ARK2C, ZNF687-AS1, PMS2CL, OBSCN-AS1, LBX1, AC005625.1, PEX26, IER3IP1,
GPBP1, FAN1, SLEAR, MIR5787, RUMY2, MYRF, ENSG00000227634, ENSG00000279142, AL662791.1, SLC25A33, CCDC61, ENSG00000267395, AL158817.1, PSMG4, ENSG00000259115, ENSG00000244167, BAHCC1, THAP5, TMEM63A, PRPF8, ENSG00000283460, NXPH4, PYROXD1, MROH7, SQLE-DT,
ADAT3, GMPR, MYO19, AC012317.1, AC007563.2, RPL23AP82, USP3-AS1, RIN1, ENSG00000247699, ANXA2R, ENSG00000280537, ACOT6, ZP3, TRAJ7, AP1G2, ENSG00000275386, ZNF205, ENSG00000261522, C4BPB, BRAP, SCAANT1, ME1, FAM78B, LINC02593, ENSG00000279433,
MCM9, MIR4734, VWA5B2, VSTM4, UCHL1-DT, RNA5SP51, MBL2, MT-TS2, ENSG00000227589, PRR9, FOXL1, SERPINF2, PCSK5, SLC52A3, TNFRSF21, MMUT, B4GALT3, FAM120A, AC007223.1, P3H2, AL513165.1, ZCCHC17, COG2, RAB11FIP2, KNDC1,
OTUD5, YPEL3, PRKAB2, CYP2E1, ENSG00000261575, LINC-PINT, C2CD4A, TMA7B, RNU6-823P, MED11, TAF1D, DHRS11, NOSIP, LINC01089, FAM114A2, ENSG00000255790, TTC17, SLC15A4, AC021016.3, HERPUD2, EPHA7, CFAP161, ARPC1A, LOC100132669, ENSG00000280276,
FKTN-AS1, LHX3, ZNF625, AC119427.1, RXRA, ADGRA2, MROH8, CAP2, ENSG00000217372, LOC100420775, ENSG00000215840, POMT2, ENSG00000271361, LRBA, MLYCD, MIR378D2HG, URI1, KCNG1, IGFL2-AS1, ENSG00000251215, STARD4, MBD3, HOXD11, BZW2, CTDP1-DT,
LINS1, CCDC77, CD276, NDC1, BUB3, MAP4K5, MED9, ZNF582-DT, TBC1D25, KCTD19, HCP5, HMGA1, ACAT2, RCHY1, CHST15, NUDCD3, H2BC15, ENSG00000250666, LRRC37A5P, LRRC8E, ZNF787, DMGDH, WASHC2A, SAMD5, FAM157D,
NEMP2, MFSD2A, DCAF4, NSMCE3, AC087289.2, NEK3, PRRC2B, RFC3, KATNBL1, LINC02331, SNRPE, STX1A, SNORA79, AC090518.1, TMEM267, SYDE1, ZFP36L2, LINC00543, CBARP, MIR4665, STUB1-DT, SLC30A9, PKP2, DDIAS, DLEU2,
LOC124900291, AL138995.1, TES, ENSG00000232118, FAM86JP, EXOC4, SENCR, ENSG00000272822, AC055717.2, RAB39A, TLN2, ENSG00000259522, KATNAL2, HEXB, ENSG00000248846, ENSG00000256969, MTA3, UBA52, SPOCK3, ENSG00000271430, ENSG00000204183, ENSG00000213999, LRG1, MB, MAX,
EIF2AK2, GDF5, CEACAM7, ZAP70, ENSG00000198948, SUGP2, SEMA3F, ZC3H12A, COPS6, FOXO4, ELOB, LYG2, GRM8, LOC100128059, LBX2, AC005306.1, GPR68, LTAP1, LINC02268, TAOK1, WNT9B, AC026471.5, ATP6V1G1, ELL3, ALMS1,
TRIP4, RAB36, ARHGAP23, ENSG00000233929, MGP, DNAJB14, MIF4GD-DT, MCOLN1, MAP2, EXTL3-AS1, AL023806.1, AC067817.2, ENSG00000225205, ENSG00000164616, PIGF, AL356489.1, LINC01504, GLI1, EIF2AK3, TAAR5, ENSG00000228709, KPNA1, PCMT1, ENSG00000228144, ANKUB1

Factor: TFAP4 (transcription factor AP-4)
